Set: SIX2
Species: Homo sapiens
Database: Enrichr library BioPlex 2017
Set type: proteins that physically interact with the named protein or belong to its complex
Resource: http://bioplex.hms.harvard.edu/

Genes (19):
ANKHD1, ANKRD17, BCDIN3D, CHMP1A, CHMP2A, CHMP3, ERCC6L, EYA1, EYA2, EYA3, EYA4, KPNB1, MARK2, PRKD1, PSMG3, SUPT16H, THNSL1, TLE1, TLE3
